Disease: retinitis pigmentosa 93
Species: Homo sapiens
Database: Alliance of Genome Resources disease annotations
Description: A retinitis pigmentosa characterized by mild to moderate rod-cone dystrophy with onset in the second or third decade of life. Patients have constricted visual fields with macular sparing and show mildly reduced visual acuity with mild to high myopia that has material basis in compound heterozygous mutation in the CC2D2A gene on chromosome 4p15.
Identifier: DOID:0061105
Synonyms: RP93
Parent terms: is a autosomal recessive disease; is a retinitis pigmentosa
Evidence codes: IAGP association of genotype and phenotype

Associated genes (1):
- CC2D2A (coiled-coil and C2 domain containing 2A): implicated, IAGP
